Organism: Canis lupus familiaris
Source: Gene Ontology annotations
Aspect: biological process
Evidence codes: IEA electronic annotation

Genes annotated directly (1):
- SHOX2 (SHOX homeobox 2): involved in, IEA

Further genes annotated to more specific terms (35):
ANKRD1 BMP10 BMPR1A DLL4 DSP EDNRA EFEMP2 ENG FOXH1 HAND1 HEY2 ISL1 MED1 MYBPC3 MYL2 MYL3 MYLK MYLK2 NOG NOTCH1 PKP2 POU4F1 PROX1 S1PR1 SMAD4
SMAD7 TBX20 TCAP TGFB1 TGFB2 TNNC1 TNNT2 TTN ZFPM1 ZFPM2

GO term: muscle tissue morphogenesis
The process in which the anatomical structures of muscle tissue are generated and organized. Muscle tissue consists of a set of cells that are part of an organ and carry out a contractive function.
Identifier: GO:0060415
Parent terms: is a tissue morphogenesis; part of muscle organ morphogenesis
Child terms with annotated genes: muscular septum morphogenesis (1); cardiac muscle tissue morphogenesis (32); aorta smooth muscle tissue morphogenesis (3)
